GO term: G/T mismatch-specific thymine-DNA glycosylase activity
Species: Canis lupus familiaris
Database: Gene Ontology annotations
Description: Hydrolyzes mismatched double-stranded DNA and polynucleotides, releasing free thymine and leaving an apyrimidinic (AP) site.
Identifier: GO:0141016
Parent terms: is a pyrimidine-specific mismatch base pair DNA N-glycosylase activity
Aspect: molecular function
Evidence codes: IEA electronic annotation

Genes annotated directly (1):
- TDG (thymine DNA glycosylase): enables, IEA
